GO term: diacylglycerol cholinephosphotransferase activity
Species: Xenopus tropicalis
Database: Gene Ontology annotations
Description: Catalysis of the reaction: CDP-choline + 1,2-diacylglycerol = CMP + a phosphatidylcholine.
Identifier: GO:0004142
Parent terms: is a CDP-alcohol phosphatidyltransferase activity
Aspect: molecular function
Evidence codes: IBA biological aspect of ancestor; IEA electronic annotation

Genes annotated directly (2):
- cept1 (choline/ethanolamine phosphotransferase 1): enables, IEA
- chpt1 (choline phosphotransferase 1): enables, IEA; IBA
